Organism: Macaca mulatta
Source: Gene Ontology annotations
Aspect: biological process
Evidence codes: IEA electronic annotation

Genes annotated directly (3):
- BIRC2 (baculoviral IAP repeat containing 2): involved in, IEA
- BIRC3 (baculoviral IAP repeat containing 3): involved in, IEA
- NOP53 (NOP53 ribosome biogenesis factor): involved in, IEA

Further genes annotated to more specific terms (19):
ANKRD17, C1QBP, DDX60, DHX35, DHX58, GPATCH3, HDAC6, NLRX1, NPLOC4, OASL, PUM1, PUM2, RNF125, SEC14L1, TRIM15, UFD1, USP15, ZC3HAV1, ZCCHC3

GO term: regulation of RIG-I signaling pathway
Any process that modulates the frequency, rate or extent of the RIG-I signaling pathway.
Identifier: GO:0039535
Synonyms: regulation of DDX58 signaling pathway; regulation of retinoic acid inducible gene I signaling pathway; regulation of RIG-I signalling pathway
Parent terms: is a regulation of cytoplasmic pattern recognition receptor signaling pathway
Regulates: regulates RIG-I signaling pathway
Child terms with annotated genes: negative regulation of RIG-I signaling pathway (8); positive regulation of RIG-I signaling pathway (12)
